Organism: Homo sapiens
Source: Human Phenotype Ontology gene annotations

Genes with this phenotype in their diseases (14):
- AKT1 (AKT serine/threonine kinase 1): Meningioma (ORPHA:2495, very rare)
- BAP1 (BRCA1 associated deubiquitinase 1): Meningioma (ORPHA:2495, very rare)
- DKK1 (dickkopf Wnt signaling pathway inhibitor 1): Arnold-Chiari malformation type I (ORPHA:268882, occasional)
- FGFR3 (fibroblast growth factor receptor 3): achondroplasia (OMIM:100800)
- NF2 (NF2, moesin-ezrin-radixin like (MERLIN) tumor suppressor): Meningioma (ORPHA:2495, very rare); Full NF2-related schwannomatosis (ORPHA:637, occasional)
- PDGFB (platelet derived growth factor subunit B): Meningioma (ORPHA:2495, very rare)
- PIK3CA (phosphatidylinositol-4,5-bisphosphate 3-kinase catalytic subunit alpha): Meningioma (ORPHA:2495, very rare)
- SMARCB1 (SWI/SNF related BAF chromatin remodeling complex subunit B1): Meningioma (ORPHA:2495, very rare)
- SMARCE1 (SWI/SNF related BAF chromatin remodeling complex subunit E1): Meningioma (ORPHA:2495, very rare)
- SMO (smoothened, frizzled class receptor): Meningioma (ORPHA:2495, very rare)
- SUFU (SUFU negative regulator of hedgehog signaling): Meningioma (ORPHA:2495, very rare)
- TERT (telomerase reverse transcriptase): Meningioma (ORPHA:2495, very rare)
- TNFRSF11A (TNF receptor superfamily member 11a): Paget disease of bone 2, early-onset (OMIM:602080)
- TRAF7 (TNF receptor associated factor 7): Meningioma (ORPHA:2495, very rare)

Phenotype: Brain stem compression
Identifier: HP:0002512
Parent terms: is a Abnormal brainstem morphology
